Transcription factor: BAZ2A (bromodomain adjacent to zinc finger domain 2A)
Species: Homo sapiens
Database: ChEA3 tissue library, innate immunity
Content: genes co-expressed with the factor in samples of this tissue

Co-expressed genes (300):
PHF8, ATXN7, KDM2A, UBR4, SF3A1, GTPBP1, TMEM131, UBP1, WBP11, NFAT5, CDK12, ELF4, MAML1, SMG7, ADAR, CREBBP, EP300, GPATCH8, MED12, PRRC2A, ANKHD1-EIF4EBP3, CMTR1, NFATC2IP, SRGAP2D, MED13L,
XRN1, RBBP6, DCP1A, JAK2, GTPBP2, KDM5C, TRIM14, OAS3, BAZ1A, SRGAP2, PLAGL2, MICB, BCORL1, TRIM56, SRCAP, ATXN1L, SMURF1, JADE2, STAT6, TRAPPC10, OAS2, CFLAR, CCNK, SIK3, ZC3H4,
RUBCN, ELMO2, AMBRA1, TAB2, RNF213, SAP130, ZNF496, QRICH1, ACTN4, UBAP2L, SETD1B, HUWE1, PLAGL1, FNBP4, AFF1, NHSL3, RICTOR, TAP2, CPSF7, ZNF384, DBF4B, FNBP1, NEMP1, WHAMM, PBX2,
STAT2, SPEN, EDEM1, RP11-274B21.4, TBC1D22B, ZNFX1, PATL1, TRIM26, ZNF687, TOP1, TRRAP, CRAMP1, KMT2B, EIF2AK2, CICP14, RAVER1, TRIM5, ZCCHC8, BRD2, SIAH2, MOV10, TOR1B, SINHCAF, CDC73, HELZ2,
MX2, FAM117A, BCL2L11, MED1, HIRA, RP11-488L18.4, REL, ARK2N, PIP5K1A, PARP14, PIWIL4, WASF2, PCNX1, FUT4, AKT2, GBF1, NCOA7, CDC14A, TAP1, GOLGA8K, ZFC3H1, SUZ12, ASXL2, ENTREP3, RNF24,
POM121, SLC9A8, CMPK2, ADNP2, BRPF3, NIBAN1, PTK2B, APOL6, SAMD9, PRRG4, ARHGEF2, CARM1, CIC, BCL9L, DNHD1, TENT4A, GAB2, DENND4A, CASP7, USP35, TRIM25, TDRD7, DHX58, CYLD, USP18,
CASZ1, TMEM39A, MASTL, ZC3H3, IFIH1, MAML2, IL10RA, SMG1, EZH2, SRRM2, DIP2B, XAF1, TMEM268, PML, ATXN7L1, SAMD4B, PPP2R2A, TSSK4, PRRC2C, HERC5, MBNL1, DIAPH1, PHACTR4, UBE2Z, ANKRD33B,
KMT2D, CGAS, HERC6, GOLGA8H, STAT3, SMARCD1, MSL3, SP1, PNPT1, RP5-966M1.6, STX17, SYMPK, AL034550.1, BRCA2, SPRED2, INO80D, SRSF11, SAMD9L, SEC24A, UNK, MTRR, MED14, IKZF4, CERS6, AMER1,
SEC16A, CBLN3, RBM43, ETV3, BAG6, FAM193A, GTF2IP20, RP11-274B21.2, ELK1, NXF1, NUP160, ZBTB39, CBX4, NDE1, INO80, ELF1, PRKCD, PKN2, KHDC4, PAXIP1, MX1, TGIF2-RAB5IF, NR4A3, DTX3L, RP11-291L22.9,
MRTFA, CLK2, RNF31, XXBAC-BPG246D15.9, CNOT1, RNF115, SENP1, NUP62, TNFAIP3, RP11-438J1.1, IKZF1, RAB5B, KHNYN, RP11-206L10.2, C4orf46, BCL2L13, ZNF621, RIC1, PRP4K, RELA, ATG2A, ZC3HAV1, CSF2RB, PABIR2, CD274,
RAB43, ARAP2, CASP10, TLDC2, EPSTI1, TRIM22, SP2, TRANK1, CUL1, ZNF142, MED13, PI4K2B, PARP9, NIPBL, SETDB1, SREBF2, SMCR8, YEATS2, FMNL3, ARF3, PRPF3, TRIP12, WAC, XPO6, LRIF1,
BMAL2, CSTF3, USP42, CD38, NUB1, DDX60, PHF12, JADE3, MCOLN2, GMPR, ATP10A, UBA1, ABTB2, TRAFD1, SMTNL1, MUC1, PARP10, PPP1R15B, TASOR2, MLLT6, N4BP1, C5orf22, STK4, ZC3H7A, MYLIP
